# endothelin1

Organism: Homo sapiens
Source: Harmonizome dataset GeneRIF Biological Term Annotations
Set type: biological term
Association: gene-biological term associations from literature-supported statements describing functions of genes
Measurement: association by literature curation

Genes (75):
- DLX6 (distal-less homeobox 6)
- SELE (selectin E)
- MAPK1 (mitogen-activated protein kinase 1)
- MIR15A (microRNA 15a)
- MMP9 (matrix metallopeptidase 9)
- POMC (proopiomelanocortin)
- EDN1 (endothelin 1)
- ADIPOQ (adiponectin, C1Q and collagen domain containing)
- NFKB1 (nuclear factor kappa B subunit 1)
- AQP4 (aquaporin 4)
- NR4A2 (nuclear receptor subfamily 4 group A member 2)
- MYC (MYC proto-oncogene, bHLH transcription factor)
- NKX2-3 (NK2 homeobox 3)
- ILK (integrin linked kinase)
- KCNJ2 (potassium inwardly rectifying channel subfamily J member 2)
- TLR7 (toll like receptor 7)
- SMAD1 (SMAD family member 1)
- MAPK3 (mitogen-activated protein kinase 3)
- SELP (selectin P)
- CXCL1 (C-X-C motif chemokine ligand 1)
- REN (renin)
- THBD (thrombomodulin)
- MMP2 (matrix metallopeptidase 2)
- PTGS2 (prostaglandin-endoperoxide synthase 2)
- LTF (lactotransferrin)
- IFNG (interferon gamma)
- EGFR (epidermal growth factor receptor)
- PROM1 (prominin 1)
- NOS3 (nitric oxide synthase 3)
- NT5E (5'-nucleotidase ecto)
- AGT (angiotensinogen)
- NPPA (natriuretic peptide A)
- ADM (adrenomedullin)
- EDNRA (endothelin receptor type A)
- CDH1 (cadherin 1)
- EDNRB (endothelin receptor type B)
- KCNJ4 (potassium inwardly rectifying channel subfamily J member 4)
- CD40 (CD40 molecule)
- ECE1 (endothelin converting enzyme 1)
- MCAM (melanoma cell adhesion molecule)
- AKT1 (AKT serine/threonine kinase 1)
- VEGFA (vascular endothelial growth factor A)
- ARHGDIB (Rho GDP dissociation inhibitor beta)
- TGFB2 (transforming growth factor beta 2)
- SERPINE1 (serpin family E member 1)
- F3 (coagulation factor III, tissue factor)
- TNF (tumor necrosis factor)
- OLR1 (oxidized low density lipoprotein receptor 1)
- PPARG (peroxisome proliferator activated receptor gamma)
- HIF1A (hypoxia inducible factor 1 subunit alpha)
- HLA-B (major histocompatibility complex, class I, B)
- IL6 (interleukin 6)
- GIPR (gastric inhibitory polypeptide receptor)
- NOX4 (NADPH oxidase 4)
- IL2 (interleukin 2)
- ADORA2B (adenosine A2b receptor)
- NPPB (natriuretic peptide B)
- PRKCI (protein kinase C iota)
- VWF (von Willebrand factor)
- CXCL8 (C-X-C motif chemokine ligand 8)
- PRKCA (protein kinase C alpha)
- UTS2 (urotensin 2)
- KCNJ12 (potassium inwardly rectifying channel subfamily J member 12)
- PF4 (platelet factor 4)
- TLR3 (toll like receptor 3)
- HGF (hepatocyte growth factor)
- ARRB1 (arrestin beta 1)
- PTK2B (protein tyrosine kinase 2 beta)
- PLAT (plasminogen activator, tissue type)
- TGFB1 (transforming growth factor beta 1)
- SERPINF1 (serpin family F member 1)
- SH3GL2 (SH3 domain containing GRB2 like 2, endophilin A1)
- TYR (tyrosinase)
- GJA1 (gap junction protein alpha 1)
- BCAR1 (BCAR1 scaffold protein, Cas family member)
